# cellular response to iron ion

Organism: Saccharomyces cerevisiae S288C
Source: Gene Ontology annotations
Aspect: biological process
Evidence codes: IGI genetic interaction; IMP mutant phenotype

Any process that results in a change in state or activity of a cell (in terms of movement, secretion, enzyme production, gene expression, etc.) as a result of an iron ion stimulus.

Genes annotated directly (3):
- BOL2 (Bol2p): involved in, IMP PMID:18281282
- FRA1 (aminopeptidase P): involved in, IGI with AFT1 PMID:18281282; IMP PMID:18281282
- YAP5 (Yap5p): involved in, IMP PMID:18070921

Identifier: GO:0071281
Synonyms: cellular response to iron
Parent terms: is a response to iron ion; is a cellular response to metal ion
